# Undetectable pattern electroretinogram

Organism: Homo sapiens
Source: Human Phenotype Ontology gene annotations

Absent response to a pattern electroretinogram (PERG).

Genes with this phenotype in their diseases (2):
- TTLL5 (tubulin tyrosine ligase like 5): cone-rod dystrophy 19 (OMIM:615860, 4/4)
- TLCD3B (TLC domain containing 3B): cone-rod dystrophy 22 (OMIM:619531, 1/4)

Identifier: HP:0030844
Parent terms: is a Abnormal pattern electroretinogram
